# ZNF253 (zinc finger protein 253)

Organism: Homo sapiens
Source: ChEA3 tissue library, prostate
Content: genes co-expressed with the factor in samples of this tissue

Co-expressed genes (300):
ZNF43, ZNF254, ZNF91, RP11-255H23.2, ZNF708, ZNF680, ZNF737, ZNF100, ZNF33B, ZNF606, ZNF260, KRABD5, CCDC186, ZNF736, ZNF780B, ZNF93, USF3, ZBTB37, ZNF268, PGGT1B, ZNF181, THUMPD1, ZNF880, ZNF320, ZFP30,
ZNF148, PUS7L, ZNF528, ZNF717, BRWD1, ZNF429, USP9Y, ZNF141, SLX4IP, RBL2, ATP11B, ZNF772, ZNF493, TRPM7, ZNF681, PCMTD1, ZNF678, POLI, ZNF610, RELCH, CLCN3, DPY19L3, ZNF808, ZNF85, ZNF542P,
LUZP2, ZNF529, ZNF426, PHF3, NDUFS1, DNAJB14, ZNF790, ARID2, TET2, ZDHHC21, ZNF721, ZNF776, LATS1, ZBTB44, RO60, NAALADL2, FBXL4, ZNF844, TMEM170B, RC3H1, ZNF675, ZNF677, TMEM106B, SLC30A9, RIMS1,
ZNF431, RLIM, GDAP2, SENP7, ETFBKMT, STEAP2, RANBP2, RPGRIP1L, ZNF782, SECISBP2L, ZNF480, ZNF780A, ZNF573, ESCO1, ZNF451, ZNF136, RAPGEF6, SENP6, STX17, ZFYVE16, N4BP2, POLK, ZNF507, SCAI, TRIP11,
NCOA2, METTL14, ARHGAP12, ZNF491, PDCD4, PPP1R9A, ZNF568, ZNF189, ZNF470, ZNF84, RAB11A, UBN2, THAP6, ZFP14, ZFP28, SPG11, ZNF24, TTC3, CDC42SE2, LONP2, ZNF280D, JMY, ZNF738, PIAS2, PCCA,
RP11-1275J23.3, DPH6, ZNF616, ZNF652, ZNF124, VPS13C, ALG10B, SCAF11, USP47, CHIC1, RAB21, PIK3C2A, ZNF559, ANKRD28, MRPL42, SETD7, SAR1B, EFCAB11, DCAF16, GOLGB1, HACD3, FBXO25, PDE3B, LRBA, APH1B,
DPP8, SLC25A30, EPM2AIP1, LIN7C, BLOC1S6, MOB1B, CARF, TBC1D32, CAPN7, GPALPP1, HELZ, ZNF570, GCC2, SNAPC3, ZNF726, ZNF676, CNOT2, AKAP11, ZFP62, ATG2B, PTGR2, MAPKAPK5, CFAP69, USP15, HACE1,
SLC35A3, ZKSCAN1, ZNF441, GABPB1, PLA2G12A, ZNF829, RABEP1, ZDHHC17, SLC39A6, GLYATL1, VPS13B, AKAP9, ZNF546, UGGT2, HYCC2, TOR1AIP2, GASK1B, RANBP3L, NAPG, MAGI1, KMT5B, DOP1A, KLHL24, ZNF417, BKGD,
FZD3, NFAT5, SNX13, CEP350, CTD-2245F17.3, ZNF813, MGA, ZNF799, ZNF33A, ZNF543, TMOD2, MIA3, DNAJC10, SYNJ2BP, ZNF107, ZNF418, ZNF506, XIAP, SGMS1, SPICE1, SVIP, TRIM36, ZNF233, MSI2, LCORL,
ZNF264, ZNF229, ZNF667, ATP8A1, UTP14C, ACADSB, KANSL1L, MED23, ACSM3, CENPC, TFPI, TAB3, SBF2, MEGF11, SCAF8, ZNF510, ZNF850, ERCC6L2, MBTD1, ZNF730, INTS6, TMEM33, TCTN1, ARFGEF3, PIKFYVE,
USP6NL, ZNF226, RALGAPA1, NUFIP2, ODR4, NHLRC2, FRK, COBLL1, FBXO22, SMIM14, MAPK9, SNTB2, SFT2D2, PLCB1, USP3, TXLNGY, RANBP17, TULP4, ZNF682, PEX1, MIPOL1, INO80D, TM9SF3, TC2N, USP33,
KPNA5, CEP290, RAB3IP, DENND4A, CCDC144CP, ZNF283, CPEB4, MINDY2, ZNF566, TRAPPC11, SMAD2, BICRAL, WDFY3, MINDY3, ZNF81, DENND11, ACVR2B, ARHGAP28, HDHD2, ARB2A, ZMYND11, COQ7, ZNF559-ZNF177, BRAF, BMPR2
